Organism: Homo sapiens
Source: miEAA, GO Annotations indirect mature

microRNAs (11):
- hsa-miR-1-3p
- hsa-miR-125a-3p
- hsa-miR-1264
- hsa-miR-150-5p
- hsa-miR-186-3p
- hsa-miR-18a-3p
- hsa-miR-361-3p
- hsa-miR-3679-3p
- hsa-miR-4668-3p
- hsa-miR-6749-3p
- hsa-miR-98-5p

microRNA set: cellular response to flavonoid (GO:1905396)
